Organism: Homo sapiens
Source: Enrichr library PheWeb 2019
Set type: genes mapped to variants associated with a trait
Resource: http://pheweb.sph.umich.edu/

Genes (23):
- ATP5PF (ATP synthase peripheral stalk subunit F6)
- BAG3 (BAG cochaperone 3)
- BCL2A1 (BCL2 related protein A1)
- BUD13 (BUD13 spliceosome associated protein)
- CCDC91 (coiled-coil domain containing 91)
- DENND3 (DENN domain containing 3)
- FAM13B (family with sequence similarity 13 member B)
- FGF12 (fibroblast growth factor 12)
- GABPA (GA binding protein transcription factor subunit alpha)
- GLS (glutaminase)
- GPC6 (glypican 6)
- HLA-DQA1 (major histocompatibility complex, class II, DQ alpha 1)
- HNRNPA0 (heterogeneous nuclear ribonucleoprotein A0)
- HRAS (HRas proto-oncogene, GTPase)
- MTHFS (methenyltetrahydrofolate synthetase)
- MYOT (myotilin)
- PDE6A (phosphodiesterase 6A)
- PKD2L2 (polycystin 2 like 2, transient receptor potential cation channel)
- ROPN1L (rhophilin associated tail protein 1 like)
- ST20 (suppressor of tumorigenicity 20)
- ST20-AS1 (ST20 antisense RNA 1)
- ST20-MTHFS (ST20-MTHFS readthrough)
- WNT8A (Wnt family member 8A)

Gene set: Chronic ulcer of skin
